Organism: Homo sapiens
Source: GenCC gene-disease validity submissions

Genes (1):
- PRPF8 (pre-mRNA processing factor 8): definitive (autosomal dominant, ClinGen) PMID:11468273 PMID:11910553

Disease: PRPF8-related retinopathy
Identifier: MONDO:0700234
